# ONECUT3 (one cut homeobox 3)

Organism: Homo sapiens
Source: ChEA3 tissue library, other lower GI
Content: genes co-expressed with the factor in samples of this tissue

Co-expressed genes (300):
RP3-486I3.4, RP11-215P8.1, RFX4, BRWD1P1, HSP90AB4P, RP11-386I23.1, BHLHE23, RP11-66B24.3, VSIG1, CTD-2533K21.1, RP11-168J18.6, DPPA4, MTCYBP5, RP11-753E22.2, DDX6P1, BAGE5, RP11-536C10.11, PLA2G4D, ASIC4, TNFRSF9, GRM6, CTD-2161E19.1, AP000350.7, TMEM116, CRB3P1,
RP11-529H22.1, RP11-392C20.1, GPS2P1, FAM221B, IGLCOR22-1, RPS4XP6, LRRC2, CTD-2132H18.3, PANO1, NF1P3, LPCAT2BP, RP11-571E6.1, PMCHL2, ABCB5, AL662852.1, AL929561.1, BX248413.1, CR388407.1, CR547123.1, CR933783.1, ODCP, OR7L1P, ELOCP20, VWA5B1, DEFB115,
HS3ST1, ABCB10P3, AC012513.4, FRMPD3, FEN1P1, NAT16, BTBD10P1, RP11-104H15.12, RP1-191J18.65, RCC2P3, FAM8A3P, ALG1L5P, CTAG1B, RP11-1H8.4, RP11-536P16.5, RP11-328L11.1, TERB1, YBX1P7, KRT82, MUC21, RP11-374M1.10, NLRP4, RP11-709A23.2, RP11-747E23.1, DNM1P49,
KRT125P, NPS, RP11-114H7.3, RP11-21I4.4, RP11-244C20.2, RP11-2L13.1, SEPTIN7P4, TTC39CP1, CTAG1A, CTD-2060F24.1, AC004938.5, NEUROD2, PRKAG3, AC116050.1, PCMTD1P1, VN2R19P, AQP5, SPMIP2, NUTM1, RP11-290L7.3, BMI1P1, TAB3P1, PRPF38AP1, RPSAP45, AC078899.1,
KRTAP5-10, RP11-457P14.6, AC108479.2, AC145141.1, RP11-225B17.1, DLX3, RNF19BPY, RP11-312B18.1, KDM2B, AC068135.1, IGDCC3, RP11-1059L18.1, ZNF610, DDX10P1, PABIR3, TLK2P1, RP3-431C21.1, RP11-365F18.3, RPS16P8, RP11-1134I14.2, CTD-2550O8.5, AF013593.1, SLC22A25, MTHFD2P1, AMPH,
ASB11, BLOC1S2P1, RP11-59O2.1, MARK2P9, CAPN10, GSDMA, RP11-193H5.2, RP11-10I6.2, FAF2P1, IQCN, GFAP, PSMD4P1, C8orf44, USHBP1, TMT1AP1, MRM3P2, RPL7AP60, AC024361.1, OR6K1P, LL22NC03-102D1.16, RP11-331G2.6, RPS17P2, XXBAC-BPG299F13.15, CTD-2521M24.4, RP11-356M17.1,
AC063979.1, AMER3, RNPC3, RP11-90P16.2, ZNF716, AC005281.1, RP5-905H7.7, AC008834.2, RP11-326K13.2, RP11-617O8.1, TRAPPC2P4, BP-2168N6.3, RP11-51L5.2, ZNF8, SRRM1P2, RP11-64C12.9, DKKL1P1, RP11-463C8.5, RP11-665E10.3, RP11-401E14.3, CYCSP48, MTCO3P7, RP11-107P7.6, CLEC3A, RP3-354N19.1,
CTD-2351A8.1, AC006160.8, AC106901.1, EIF5P2, RP3-380C13.2, RP3-422G23.3, UBE2V1P11, XXBAC-B476C20.10, TRAPPC2P10, CTD-2552B11.3, ARIH2OS, AC123900.2, GU182352.4, MYCLP2, GABRR1, CTD-2086L14.1, UBE2V1P7, CACNA1A, SHOX, ASB16, RP11-349F21.1, RP11-485O14.1, CTD-2324A24.2, RP5-1125M8.3, RPL12P16,
RPL7P17, RP11-479G22.7, CD24P2, CTC-280C13.1, PIGQP1, TPRX1P1, RP11-368E13.1, RP11-378N18.1, RP5-849L7.1, WBP1LP5, HSPE1P6, RP11-111H13.1, VN1R88P, RP11-502F1.2, CTB-14A14.1, RP11-19H6.1, RP11-19N8.6, RP11-688D15.2, RP13-24G8.2, RP4-673D20.5, RP11-15J23.1, MTATP6P7, RP11-108K3.5, AC019185.3, RP11-321E2.11,
RP11-361F19.1, RP11-576N17.6, AP001506.1, WBP1LP12, AP000445.2, CTD-2323K18.3, RP11-134C1.1, RP11-360K13.2, RP11-701B6.1, RP11-702M1.2, RP11-756P10.1, RP11-993B23.1, TEDDM2P, RP11-96C23.12, RP11-370I10.4, RP11-144M17.1, AC005777.3, CYCSP43, RP11-212J19.1, AE000660.21, ATP5MC1P8, CYP3A137P, RP11-518K17.4, RP11-56L13.4, RP11-609L23.3,
LDHBP3, RP11-14J16.1, RP11-290L1.7, RP11-534P19.1, UBQLN4P2, TRMT112P5, OR5M9, AC151960.1, CTD-2298J14.1, RP11-289I10.3, WBP1LP10, RAB28P4, RP3-449O17.1, OR10J4, SS18L2P2, MRPL57P6, EXOC7P1, RP11-693N9.1, RP11-148O7.2, RP11-373A6.1, HPRT1P3, HTR3C, RP11-351N4.4, RP4-562D20.2, AC132479.4,
OR5B3, RP1-85D24.2, RP11-102D18.1, RP11-309H21.4, RP11-325K19.3, RP11-432M8.1, ELOCP23, POM121L13P, AC114783.1, MTND4LP11, RP11-30P21.2, LPO, GOT2P5, OR11J5P, RPL22P5, RP11-130N24.2, PLA2G12AP2, RP11-622J9.1, KRTAP13-6P, LSM1P2, RP1-249C1.1, AL353898.1, CNOT4P1, ABC12-47043100G14.2, ABC8-43014700C16.1
